TEAD3 (TEA domain transcription factor 3)
Homo sapiens, ChEA3 tissue library, brain

Content: genes co-expressed with the factor in samples of this tissue

Co-expressed genes (300):
PAGE4, HSPG2, C2orf78, UBTFL2, KRT18, PTK7, KRT8, CLDN6, TPM1, RP11-599B13.9, SPINT1, DSP, PDLIM7, CDH1, CTB-60B18.23, CTD-2134P3.2, ANO9, WNT6, CDH3, CGB7, GATA3, HAND1, FBN3, ITGB6, COL5A1,
RHOXF1P1, LAMB1, GABRP, SLC2A3, GRHL2, KANK4, ANXA3, BNC1, IGF2, LAMA5, CNN2, VTCN1, PRR15, ADAMTSL4, RHOXF1P3, KRT19, BCAM, LYPD6B, MYL7, SP6, VGLL1, GDF6, DSG2, ESRP2, COL18A1,
LRATD2, FSTL1, CPZ, PTPRF, S100A11, TAAR3P, MIOXP1, PRSS8, HAPLN1, FLNB, MXRA5, COL12A1, CTB-60B18.22, ISYNA1, PKP3, TINAGL1, JUP, CLDN7, ESRP1, DAG1, FBLN1, TRIM17, RBBP8NL, EPCAM, F11R,
NRADDP, FREM2, EPS8L2, SLC7A5, COL5A2, PERP, NECTIN2, RP11-353N4.5, AP1M2, AGRN, CTSV, KDF1, TRGVB, NBEAL2, STAT4, KIRREL1, YAP1, MFSD6L, FLNA, LAMC1, MMP23A, RP11-57B24.2, SERPINH1, CNOT12, TBX3,
COL4A2, ARHGEF5, AHNAK, IRF5P1, MYH9, GSC2, CREB3L2, RPS16P5, TAGLN, CRYBG2, WDR86, PKP2, ACTC1, STK26, ST14, BTN1A1, TRIM28, P4HB, ZBED2, MYL9, SACK1B, FKBP10, RRBP1, ENPEP, NYNRIN,
CALR, DDOST, FN1, PXDN, PIEZO1, FBN2, MEGF6, FLNC, LAPTM4A, MXRA8, CTNND1, NOTCH3, RHOXF1P2, COL3A1, DSC2, COL17A1, GANAB, MDK, LMNB2, WDR1, RHBDF1, CST6, MMP14, EDDM3A, CTAGE8,
RPS2P5, NT5DC2, DEPDC4, POGLUT3, AMOT, JPH2, PRSS12, PDIA3, TNFRSF19, ACTN1, ERBB2, SVIL, ARSI, SLCO2A1, CTNNA1, SLC12A4, ARHGEF34P, AJUBA, SACK1H, SLC27A6, CDC42BPG, MAN2B1, PHLDB2, TPM2, ERRFI1,
TPM4, SEMA3F, ZNF185, VCL, OVOL1, LRP2, COL26A1, RAB25, CDX2, RBMS1, SCARF2, TEAD1, NDST1, IQGAP1, RP11-454L9.2, CGN, NONO, SEC61A1, CAPN2, PEAR1, FIGNL2, MYO1C, HEPH, OR1L1, MYOF,
PTBP1, PRKCSH, ITGA9, CYCSP10, TJP3, BAMBI, RAVER1, TUBAP4, DLG5, ACTN4, GLB1, PRSS22, LSR, CDC50B, P2RY2, EPHB4, VIT, IGSF3, MDFI, KDELR1, ADAMTS18, ANKRD63, MEST, NLRP7, SHC1,
PVRIG, ZYX, GJD3, CAPN6, HMGA2, SLC4A2, LASP1, ABL1, SELENON, ADAM19, SEMA3D, GALNT3, PERM1, IGFBP2, KB-1269D1.8, SEPTIN9, COL4A1, LAMB2, TMEM123, KRT18P28, PLXNB2, C1QTNF6, COL1A1, KRT8P45, EZR,
MME, NDUFB4P3, SEC24D, NHSL3, MFAP2, HDLBP, ADAMTS2, SH2D4A, MFGE8, CREB3L1, SH3PXD2B, IGF2R, GPX8, ACTB, PRAG1, RBPMS, HPGD, GATA6, COL1A2, ITGB1, LOXL2, TLN1, FRMD6, CYBA, PAPPA2,
PODXL, LRRN1, ARID3B, STXBP2, TENM3, MPZL1, ITGB5, INPPL1, SLC39A7, ADGRA2, GREB1L, CPSF1, MRC2, FBLIM1, PBX2, EDNRA, CAPN1, RPL23AP23, PRTG, PXN, CUL7, TMEM237, IGFBP3, CD276, CCNG1
